Organism: Dictyostelium discoideum
Source: Gene Ontology annotations
Aspect: molecular function
Evidence codes: IDA direct assay

Genes annotated directly (2):
- pikB (phosphatidylinositol-4,5-diphosphate 3-kinase): enables, IDA PMID:11352940
- pikA (phosphatidylinositol-4,5-diphosphate 3-kinase): enables, IDA PMID:11352940

GO term: 1-phosphatidylinositol-4,5-bisphosphate 3-kinase activity
Catalysis of the reaction: a 1-phosphatidyl-1D-myo-inositol 4,5-bisphosphate + ATP = a 1-phosphatidyl-1D-myo-inositol 3,4,5-trisphosphate + ADP + H+.
Identifier: GO:0046934
Synonyms: phosphatidylinositol-4,5-bisphosphate 3-kinase activity
Parent terms: is a phosphatidylinositol kinase activity
